STX1A (Homo sapiens): relations recorded in MSigDB transcription factor motif sets

STX1A has its expression controlled by JUN; LEF1; SP1; SREBF1; TCF3; TCF4; TFCP2; ZEB1.